Organism: Drosophila melanogaster
Source: FlyBase phenotype annotations (phenotypic class, or the anatomical structure affected)

Genes whose perturbation gives this phenotype (5):
- if (inflated): if<B4> PMID:8026331
- insc (inscuteable): insc<3> PMID:9347916
- mys (myospheroid): mys<11> PMID:8026331
- numb (numb): numb<1> PMID:9428422
- Tig (Tiggrin): Tig<x> PMID:9521906

Phenotype: abdominal 5 segment border muscle cell
Any muscle cell (FBbt:00005074) that is part of some abdominal 5 segment border muscle (FBbt:00058659).
Identifier: FBbt:00000851
Synonyms: A5 SBM cell
Parent terms: is a A1-7 segment border muscle cell; is a abdominal 5 lateral transverse muscle cell; part of abdominal 5 segment border muscle
